peripheral nervous system myelin formation (GO:0032290)
Homo sapiens, miEAA, GO Annotations indirect mature

microRNAs (116):
hsa-let-7a-5p hsa-let-7b-5p hsa-let-7c-5p hsa-let-7d-5p hsa-miR-101-3p hsa-miR-103a-3p hsa-miR-106a-3p hsa-miR-107 hsa-miR-1184 hsa-miR-124-3p hsa-miR-1263 hsa-miR-1273h-5p hsa-miR-130a-3p hsa-miR-130b-3p hsa-miR-1468-3p hsa-miR-148a-3p hsa-miR-148b-3p hsa-miR-149-3p hsa-miR-152-3p hsa-miR-154-5p hsa-miR-15a-5p hsa-miR-15b-5p hsa-miR-16-5p hsa-miR-18a-5p hsa-miR-192-5p
hsa-miR-194-3p hsa-miR-195-5p hsa-miR-19a-3p hsa-miR-19b-3p hsa-miR-200a-3p hsa-miR-21-5p hsa-miR-214-5p hsa-miR-215-5p hsa-miR-218-5p hsa-miR-219a-5p hsa-miR-221-3p hsa-miR-222-3p hsa-miR-296-3p hsa-miR-298 hsa-miR-29a-3p hsa-miR-29c-3p hsa-miR-301a-3p hsa-miR-301b-3p hsa-miR-30a-3p hsa-miR-30b-3p hsa-miR-30c-1-3p hsa-miR-30c-2-3p hsa-miR-30d-3p hsa-miR-30e-3p hsa-miR-31-3p
hsa-miR-330-3p hsa-miR-3606-3p hsa-miR-3613-3p hsa-miR-3666 hsa-miR-3677-5p hsa-miR-3689a-3p hsa-miR-3689b-3p hsa-miR-3689c hsa-miR-3714 hsa-miR-374a-5p hsa-miR-376a-5p hsa-miR-377-5p hsa-miR-382-5p hsa-miR-383-3p hsa-miR-3910 hsa-miR-3926 hsa-miR-3928-3p hsa-miR-425-5p hsa-miR-4276 hsa-miR-4282 hsa-miR-4295 hsa-miR-4445-5p hsa-miR-454-3p hsa-miR-4705 hsa-miR-4728-5p
hsa-miR-4782-3p hsa-miR-497-5p hsa-miR-498-5p hsa-miR-5008-3p hsa-miR-506-3p hsa-miR-508-3p hsa-miR-513a-3p hsa-miR-513c-3p hsa-miR-519a-3p hsa-miR-519b-3p hsa-miR-519c-3p hsa-miR-548aj-5p hsa-miR-548aw hsa-miR-548f-5p hsa-miR-548g-5p hsa-miR-548s hsa-miR-548x-5p hsa-miR-5581-3p hsa-miR-5693 hsa-miR-5701 hsa-miR-581 hsa-miR-582-5p hsa-miR-586 hsa-miR-6514-3p hsa-miR-6737-3p
hsa-miR-6766-3p hsa-miR-6779-5p hsa-miR-6780a-5p hsa-miR-6785-5p hsa-miR-6788-5p hsa-miR-6799-5p hsa-miR-6800-5p hsa-miR-6811-3p hsa-miR-6883-5p hsa-miR-6889-3p hsa-miR-7106-5p hsa-miR-7157-3p hsa-miR-7977 hsa-miR-8069 hsa-miR-9-5p hsa-miR-98-5p
